GO term: nuclear chromosome segregation
Species: Rattus norvegicus
Database: Gene Ontology annotations
Description: The process in which genetic material, in the form of nuclear chromosomes, is organized into specific structures and then physically separated and apportioned to two or more sets. Nuclear chromosome segregation begins with the condensation of chromosomes, includes chromosome separation, and ends when chromosomes have completed movement to the spindle poles.
Identifier: GO:0098813
Parent terms: is a chromosome segregation
Child terms with annotated genes: sister chromatid segregation (143); meiotic chromosome segregation (109); spindle elongation (7); chromosome movement towards spindle pole (8); metaphase chromosome alignment (88)
Aspect: biological process
Evidence codes: IBA biological aspect of ancestor; IEA electronic annotation; ISO sequence orthology; ISS sequence or structural similarity

Genes annotated directly (1):
- Klhdc8b (kelch domain containing 8B): involved in, ISS; IBA; IEA; ISO

Genes annotated directly: involved in, IEA (4):
Espl1, Ska1, Ttk, Wapl

Further genes annotated to more specific terms (244):
Aaas Abraxas1 Abraxas2 Actr2 Actr3 Ago4 Akap8 Akap8l Ankrd31 Ankrd53 Arhgef10 Asb7 Aspm Atm Aurka Aurkb Bag6 Bccip Becn1 Bend2 Bod1 Brca2 Brip1 Bub3 C14h1orf146
Ccdc61 Ccdc66 Ccnb1 Ccnb1ip1 Ccnb2 Ccne1 Ccne2 Cdc20 Cdc23 Cdca8 Cdt1 Cenpc Cenpe Cenpf Cenpi Cenpq Cenpv Cep192 Cep57 Cep57l1 Cep63 Champ1 Chek2 Chmp1a Chmp1b
Chmp2a Chmp2b Chmp3 Chmp4b Chmp4c Chmp5 Chmp6 Chmp7 Cit Ckap2l Clasp2 Cltc Cpeb1 Cul3 Dcaf13 Dctn2 Ddb1 Dis3l2 Dmc1 Ehmt2 Eml3 Eml4 Fancd2 Fbxo47 Fbxo5
Flna Fmn2 Gem Golga2 H3f3a H3f3al3 H3f3b H3f3bl2 Haspin Hormad1 Hormad2 Iho1 Incenp Ino80 Kansl1 Kansl3 Kash5 Katnb1 Khdc3 Kif11 Kif14 Kif15 Kif18a Kif18b Kif22
Kif23 Kif2a Kif2b Kif2c Kif3b Kif4a Kifc1 Klhl22 Knl1 Knstrn Kntc1 Kpnb1 Lats1 Lsm14a M1ap Mad2l1 Mael Majin Map10 Map1s Map9 Mapre1 Mastl Mcmdc2 Mei1
Mei4 Meikin Meiob Meioc Mis12 Misp Mlh1 Mlh3 Mnd1 Morc2b Mre11 Msh4 Msh5 Mxd3 Mybl2 Mzt1 Ncapd2 Ncapd3 Ncapg Ncapg2 Ncaph Ncaph2 Ndc1 Ndc80 Nek2
Nipbl Nsl1 Nudc Nuf2 Nup62 Nusap1 Pam Phf13 Pibf1 Pinx1 Plk1 Poldip2 Ppp2r1a Prc1 Prdm9 Prickle1 Psmc3ip Psrc1 Pten Pttg1 Rab11a Rab24 Racgap1 Rad21l1 Ran
Rangrf Rb1 Rec8 Rhoa Rnf212 Rnf212b Rrs1 Sack1d Seh1l Septin1 Sgo1 Sgo2 Shoc1 Sirt7 Six6os1 Ska2 Ska3 Skp1 Smc1a Smc2 Smc3 Smc4 Spag5 Spata22 Spc24
Spc25 Spdl1 Spdya Spice1 Spidr Spo11 Stag1 Stag2 Stag3 Sun1 Syce1 Syce1l Syce2 Syce3 Sycp1 Sycp3 Syde1 Terb1 Terb2 Terf1 Tex11 Tex12 Tex14 Tex15 Top2a
Top2b Tpx2 Trappc12 Trip13 Ttn Tubg1 Tubg2 Ube2b Ube2m Uhrf1 Vps4a Vps4b Washc1 Washc5 Wrap73 Zcwpw1 Zfp207 Zw10 Zwint
